alpha-amino-acid esterase activity
Drosophila melanogaster, Gene Ontology annotations

Catalysis of the reaction: an alpha-amino acid ester + H2O = an alpha-amino acid + an alcohol.

Identifier: GO:0047658
Synonyms: a-amino-acid esterase activity
Parent terms: is a carboxylic ester hydrolase activity
Aspect: molecular function
Evidence codes: ISS sequence or structural similarity

Genes annotated directly (1):
- CG5377 (uncharacterized protein): enables, ISS
